Relations of Homo sapiens ABHD2 in MSigDB transcription factor motif sets, through Pathway Commons

ABHD2 has its expression controlled by HNF1A; JUN; LEF1; MEIS1; MYB; OR5I1; PAX4; SP1; TCF4.